4-hydroxysphinganine ceramide fatty acyl 2-hydroxylase activity
Bos taurus, Gene Ontology annotations

Catalysis of the reaction: an N-(1,2 saturated acyl)-(4R)-hydroxysphinganine + 2 Fe(II)-[cytochrome b5] + 2 H+ + O2 = an N-(2R-hydroxyacyl)-4R-hydroxysphinganine + 2 Fe(III)-[cytochrome b5] + H2O.

Identifier: GO:0120521
Parent terms: is a fatty acid 2-hydroxylase activity
Aspect: molecular function
Evidence codes: IEA electronic annotation

Genes annotated directly (1):
- FA2H (fatty acid 2-hydroxylase): enables, IEA
